Gene set: Ganglioside GM2 (d18:1/9Z-18:1)
Species: Homo sapiens
Database: Harmonizome dataset HMDB Metabolites of Enzymes
Link: http://www.hmdb.ca/metabolites/HMDB04937
Set type: metabolite
Association: protein-metabolite associations by manual literature curation
Measurement: association by literature curation

Genes (51):
B3GALT4, B3GALT5, B3GNT5, B4GALNT1, CD1A, CD1B, CD1C, CD1D, CD1E, CPTP, GBA2, GBGT1, GLB1, GLTP, GLTPD2, GM2A, GPAA1, HEXA, HEXB, LBP, LCT, NEU1, NEU2, NEU3, NEU4,
NPC2, PIGA, PIGB, PIGC, PIGF, PIGG, PIGH, PIGK, PIGL, PIGM, PIGN, PIGO, PIGP, PIGQ, PIGS, PIGT, PIGU, PIGV, PIGW, PIGX, PIGY, PIGZ, PLEKHA8, PLEKHA8P1, ST3GAL5,
ST8SIA1
